microRNA set: FOXF2
Species: Homo sapiens
Database: miEAA, NPInter mature

microRNAs (38):
- hsa-miR-500a-3p
- hsa-miR-130a-3p
- hsa-miR-4263
- hsa-miR-4291
- hsa-miR-511-5p
- hsa-miR-1231
- hsa-miR-4255
- hsa-miR-1271-5p
- hsa-miR-142-3p
- hsa-miR-214-3p
- hsa-miR-570-3p
- hsa-miR-576-3p
- hsa-miR-28-3p
- hsa-miR-497-3p
- hsa-miR-26b-3p
- hsa-miR-587
- hsa-miR-96-3p
- hsa-miR-621
- hsa-miR-466
- hsa-miR-617
- hsa-miR-222-3p
- hsa-miR-2110
- hsa-miR-23b-3p
- hsa-miR-145-3p
- hsa-miR-512-3p
- hsa-miR-23a-3p
- hsa-miR-409-3p
- hsa-miR-4273
- hsa-miR-302a-3p
- hsa-miR-593-3p
- hsa-miR-4289
- hsa-miR-708-3p
- hsa-miR-532-3p
- hsa-miR-4305
- hsa-miR-9-3p
- hsa-miR-2116-3p
- hsa-miR-33a-3p
- hsa-miR-22-3p
